# PMC5215991-NIHMS784819-supplement-Supp Table9.xlsx-Neurons Significant genes-List Of Genes That Are Significantly Up And Down Regulated In ASD Versus Control Neurons

Organism: Homo sapiens
Source: Enrichr library Rummagene signatures
Set type: gene sets mined from supplementary tables of open-access papers
Resource: https://rummagene.com/

Labelled up (164):
NPR3, DCN, COL1A2, PDE6B, CMKLR1, FAM90A8, CABCOCO1, CDK11A, POSTN, ATF5, FAM90A24, FAM90A18, LGSN, AK1, FAM90A9, COL3A1, COL1A1, NRBF2, CH25H, LRRC59, ME3, EFCAB3, DRC10, ALDH1A3, SLC47A2,
FAM90A16, LOXL2, OCA2, POLR2J2, SLC47A1, L1TD1, FAM90A19, EFHC2, SPAG17, FAM90A20, RECQL, CMSS1, FAM90A10, ZFAND4, FAM90A15, BGN, LGR5, NUDT7, EDNRA, SLC26A1, DDTL, NOC4L, NID1, PDGFRA, PLEKHG5,
DDT, MAGOHB, DNAI1, AGTR1, GAS2L2, D2HGDH, FAM90A22, IDNK, HEYL, POLR2J, CFAP54, EMILIN1, HSBP1L1, CELSR1, CARD14, COL6A3, CDK11B, EMILIN2, FAM90A17, ART3, CD248, SESN2, OGN, PCSK9, PTP4A3,
CCDC9B, PRRX1, GRIN3B, MLH3, PACRG, NME9, FAM86B1, FAM90A26, ARPC2, FAM90A7, NRBP1, TMEM39A, CLDN6, FAM86B2, WDR70, SDC1, MTHFD2, GRAMD2A, TEKTIP1, PCDHGB4, MGP, NMRK1, IFT52, LRRC32, SNAI2,
ZBBX, EIF2S2, ITGA11, FAM90A23, PRRX2, IGF2, FAM90A13, DPT, SNX6, FST, TAF13, TMEM119, FAM90A12, FAM90A1, KNOP1, CCDC3, CLDN10, SGSH, SGCD, DRC12, LUM, TWIST2, RGS11, RNF213, ZFP2,
EEF2KMT, MAPK15, ASPN, LAMA5, ANKRD34A, MGAT4B, RNF224, FAM90A5, F2RL2, ARMH1, POLR2J3, TCTN1, TTC23L, CCN4, DDIT3, COPS3, COL15A1, TBX15, EDN3, OSR2, GREM1, DYNC2I1, FAM90A2P, SLC25A33, MYO1F,
ZC2HC1C, MICALL1, FAM90A27P, NEIL1, SLC34A3, B3GALT5, FAM90A14, PRKCQ, PEX11G, ANPEP, OSR1, EGFLAM, HMCN1, RNASEL

Study: PMC5215991
